# membrane to membrane docking (GO:0022614)

Organism: Mus musculus
Source: miEAA, GO Annotations indirect mature

microRNAs (2):
mmu-miR-494-3p, mmu-miR-148a-3p
